NACA2 (Homo sapiens): relations recorded in curated interaction databases

NACA2 interacts with BCAP29 (BioGRID) [PMID 26344197]; BTF3 (BioGRID) [PMID 22939629, 26344197, 33961781, 35271311]; BTF3L4 (BioGRID) [PMID 22939629, 33961781]; CALR (BioGRID) [PMID 26344197]; CALU (BioGRID) [PMID 26344197]; CDH2 (BioGRID) [PMID 22939629]; CDK2 (BioGRID) [PMID 21319273]; ISYNA1 (BioGRID) [PMID 26344197]; KCNJ2 (IntAct) [PMID 32541000]; NACA (BioGRID) [PMID 20214399]; P4HB (BioGRID) [PMID 26344197]; PCNA (BioGRID) [PMID 26344197]; PTGES3 (BioGRID) [PMID 26344197]; RCN1 (BioGRID) [PMID 26344197]; RPL23 (BioGRID) [PMID 22939629]; RPL32 (BioGRID) [PMID 22939629]; RPS13 (BioGRID) [PMID 22939629]; RPS21 (BioGRID) [PMID 22939629]; RPS25 (BioGRID) [PMID 22939629]; TOP3B (BioGRID) [PMID 35748872]; TPD52 (BioGRID) [PMID 26344197]; TUFM (BioGRID) [PMID 22939629]; VCP (BioGRID) [PMID 22939629, 26344197].